Gene list: PMC7772531-mmc1.xlsx-DOWN GBM - UP ACBRI371-Circadian Entrainment
Species: Homo sapiens
Database: Enrichr library Rummagene signatures
Study: PMC7772531
Set type: gene sets mined from supplementary tables of open-access papers
Resource: https://rummagene.com/

Labelled up (14):
- ADCY1 (adenylate cyclase 1)
- CACNA1H (calcium voltage-gated channel subunit alpha1 H)
- CACNA1I (calcium voltage-gated channel subunit alpha1 I)
- CAMK2B (calcium/calmodulin dependent protein kinase II beta)
- GNG7 (G protein subunit gamma 7)
- GRIA1 (glutamate ionotropic receptor AMPA type subunit 1)
- GRIN1 (glutamate ionotropic receptor NMDA type subunit 1)
- GRIN2B (glutamate ionotropic receptor NMDA type subunit 2B)
- KCNJ3 (potassium inwardly rectifying channel subfamily J member 3)
- KCNJ9 (potassium inwardly rectifying channel subfamily J member 9)
- PRKCB (protein kinase C beta)
- RPS6KA5 (ribosomal protein S6 kinase A5)
- RYR2 (ryanodine receptor 2)
- RYR3 (ryanodine receptor 3)
